Organism: Rattus norvegicus
Source: Gene Ontology annotations
Aspect: biological process
Evidence codes: IBA biological aspect of ancestor; IC inferred by curator; IDA direct assay; IEA electronic annotation; IEP expression pattern; IMP mutant phenotype; ISO sequence orthology; ISS sequence or structural similarity; NAS non-traceable author statement; TAS traceable author statement

Genes annotated directly (46):
- Npy (neuropeptide Y): involved in, IDA PMID:12482942
- Grik2 (glutamate ionotropic receptor kainate type subunit 2): acts upstream of or within, ISO | involved in, IMP PMID:1648177
- Grm8 (glutamate metabotropic receptor 8): involved in, NAS PMID:12443992; IDA PMID:15275822
- Cav2 (caveolin 2): involved in, IDA PMID:11883949
- Exoc4 (exocyst complex component 4): involved in, IMP PMID:16601687; IBA
- Smn1 (survival of motor neuron 1, telomeric): involved in, IEP PMID:12030329
- Dlg2 (discs large MAGUK scaffold protein 2): acts upstream of or within, ISO | involved in, IEA; IBA
- Gria4 (glutamate ionotropic receptor AMPA type subunit 4): involved in, TAS PMID:1699275; IMP PMID:2166337
- Lrp6 (LDL receptor related protein 6): involved in, IMP PMID:20404321
- Acp1 (acid phosphatase 1): involved in, IEP PMID:10480315; NAS PMID:10480315
- Grik5 (glutamate ionotropic receptor kainate type subunit 5): involved in, IDA PMID:12080343
- Grm1 (glutamate metabotropic receptor 1): involved in, IEP PMID:12514201
- Mycbpap (Mycbp associated protein): involved in, IEP PMID:15607946
- Nrxn2 (neurexin 2): acts upstream of or within, ISO | involved in, ISS
- Acp2 (acid phosphatase 2, lysosomal): involved in, NAS PMID:10480315
- Gabra3 (gamma-aminobutyric acid type A receptor subunit alpha 3): involved in, IMP PMID:12433958
- Htr3a (5-hydroxytryptamine receptor 3A): involved in, TAS PMID:12196560
- Clstn3 (calsyntenin 3): involved in, NAS PMID:12498782
- Gabrd (gamma-aminobutyric acid type A receptor subunit delta): involved in, IDA PMID:12356876
- Grik1 (glutamate ionotropic receptor kainate type subunit 1): involved in, TAS PMID:12533604
- Glrb (glycine receptor, beta): involved in, TAS PMID:14976213; IEA; ISO; ISS PMID:8717357
- Grm6 (glutamate metabotropic receptor 6): involved in, IEP PMID:8389366
- Cacna1a (calcium voltage-gated channel subunit alpha1 A): acts upstream of or within, ISO | involved in, IMP PMID:14673106; IBA
- Grm5 (glutamate metabotropic receptor 5): involved in, IMP PMID:12514208
- Gabra5 (gamma-aminobutyric acid type A receptor subunit alpha 5): involved in, IEP PMID:15246695; IMP PMID:2153588
- Gria2 (glutamate ionotropic receptor AMPA type subunit 2): acts upstream of or within, ISO | involved in, IDA PMID:12554656
- Pcdh8 (protocadherin 8): involved in, IDA PMID:10383464
- Syt10 (synaptotagmin 10): involved in, ISS; IBA; ISO
- Htr1b (5-hydroxytryptamine receptor 1B): involved in, IDA PMID:15328035; IEA; IBA
- Pnoc (prepronociceptin): involved in, IDA PMID:11826101; IEA
- Grik3 (glutamate ionotropic receptor kainate type subunit 3): involved in, NAS PMID:9390526
- Grin2a (glutamate ionotropic receptor NMDA type subunit 2A): acts upstream of or within, ISO | involved in, IMP PMID:15306812
- Hrh1 (histamine receptor H 1): involved in, IDA PMID:12419527; IBA
- Mink1 (misshapen-like kinase 1): involved in, IMP PMID:21048137
- Camk2n1 (calcium/calmodulin-dependent protein kinase II inhibitor 1): involved in, IC PMID:11182241
- Unc13b (unc-13 homolog B): acts upstream of or within, ISO | involved in, IEA; ISS
- Agrn (agrin): acts upstream of or within, ISO | involved in, IMP PMID:15883200; IBA; IEA
- Clstn2 (calsyntenin 2): involved in, NAS PMID:12498782
- Grik4 (glutamate ionotropic receptor kainate type subunit 4): involved in, TAS PMID:7527545
- Prkcg (protein kinase C, gamma): involved in, NAS PMID:14688616; IEA; ISO
- Unc13c (unc-13 homolog C): acts upstream of or within, ISO | involved in, IEA; ISS
- Lrrc15 (leucine rich repeat containing 15): involved in, IEP PMID:12514201
- Gad2 (glutamate decarboxylase 2): involved in, TAS PMID:8999827
- Dnajc5 (DnaJ heat shock protein family (Hsp40) member C5): involved in, TAS PMID:12559961
- Spg11 (SPG11 vesicle trafficking associated, spatacsin): involved in, IBA; IEA; ISO
- Nrxn1 (neurexin 1): acts upstream of or within, ISO | involved in, ISS

Genes annotated directly: acts upstream of or within, ISO (39):
- Cacna1c (calcium voltage-gated channel subunit alpha1 C)
- Cacna1g (calcium voltage-gated channel subunit alpha1 G)
- Cdh8 (cadherin 8)
- Chat (choline O-acetyltransferase)
- Ctnnb1 (catenin beta 1)
- Dmxl2 (Dmx-like 2)
- Fbxo41 (F-box protein 41)
- Fgf12 (fibroblast growth factor 12)
- Fgf14 (fibroblast growth factor 14)
- Frmpd1 (FERM and PDZ domain containing 1)
- Gabrg1 (gamma-aminobutyric acid type A receptor subunit gamma 1)
- Gabrg2 (gamma-aminobutyric acid type A receptor subunit gamma 2)
- Gipc1 (GIPC PDZ domain containing family, member 1)
- Gjc1 (gap junction protein, gamma 1)
- Gjd2 (gap junction protein, delta 2)
- Glra1 (glycine receptor, alpha 1)
- Gls (glutaminase)
- Gria1 (glutamate ionotropic receptor AMPA type subunit 1)
- Grin2b (glutamate ionotropic receptor NMDA type subunit 2B)
- Grm4 (glutamate metabotropic receptor 4)
- Kcnma1 (potassium calcium-activated channel subfamily M alpha 1)
- Large1 (LARGE xylosyl- and glucuronyltransferase 1)
- Mecp2 (methyl CpG binding protein 2)
- Myo5a (myosin VA)
- Myo6 (myosin VI)
- Nrxn3 (neurexin 3)
- P2rx2 (purinergic receptor P2X 2)
- P2rx3 (purinergic receptor P2X 3)
- Pafah1b1 (platelet-activating factor acetylhydrolase 1b, regulatory subunit 1)
- Rgs19 (regulator of G-protein signaling 19)
- Slc12a5 (solute carrier family 12 member 5)
- Slc17a7 (solute carrier family 17 member 7)
- Slitrk5 (SLIT and NTRK-like family, member 5)
- Snapin (SNAP-associated protein)
- Snca (synuclein alpha)
- Tpgs1 (tubulin polyglutamylase complex subunit 1)
- Usp14 (ubiquitin specific peptidase 14)
- Vdac1 (voltage-dependent anion channel 1)
- Vdac3 (voltage-dependent anion channel 3)

Genes annotated directly: involved in, ISO (7):
Chrna7, Grm7, Cntnap2, Snap91, Npr2, Lrp8, Met

Genes annotated directly: acts upstream of or within, ISO | involved in, IBA (9):
- Sncg (synuclein, gamma)
- Cacnb2 (calcium voltage-gated channel auxiliary subunit beta 2)
- Apba2 (amyloid beta precursor protein binding family A member 2)
- Apba1 (amyloid beta precursor protein binding family A member 1)
- Elfn1 (extracellular leucine-rich repeat and fibronectin type III domain containing 1)
- Elfn2 (extracellular leucine-rich repeat and fibronectin type III domain containing 2)
- Npy5r (neuropeptide Y receptor Y5)
- Sncb (synuclein, beta)
- Apba3 (amyloid beta precursor protein binding family A member 3)

Genes annotated directly: involved in, IEA (7):
Unc13a, Rapsn, Sv2b, Sv2c, Cep89, Sv2a, Pmch

Genes annotated directly: involved in, IBA (26):
- Htr5b (5-hydroxytryptamine (serotonin) receptor 5B)
- Syt6 (synaptotagmin 6)
- Htr1a (5-hydroxytryptamine receptor 1A)
- Grin1 (glutamate ionotropic receptor NMDA type subunit 1)
- Drd4 (dopamine receptor D4)
- Htr5a (5-hydroxytryptamine receptor 5A)
- Syt3 (synaptotagmin 3)
- Htr2c (5-hydroxytryptamine receptor 2C)
- Drd1 (dopamine receptor D1)
- Cacna1b (calcium voltage-gated channel subunit alpha1 B)
- Htr1f (5-hydroxytryptamine receptor 1F)
- Syt9 (synaptotagmin 9)
- Chrm4 (cholinergic receptor, muscarinic 4)
- Hrh3 (histamine receptor H3)
- Hrh2 (histamine receptor H 2)
- Chrm1 (cholinergic receptor, muscarinic 1)
- Htr6 (5-hydroxytryptamine receptor 6)
- Cacna1e (calcium voltage-gated channel subunit alpha1 E)
- Chrm5 (cholinergic receptor, muscarinic 5)
- Htr2a (5-hydroxytryptamine receptor 2A)
- Chrm2 (cholinergic receptor, muscarinic 2)
- Nlgn3 (neuroligin 3)
- Htr2b (5-hydroxytryptamine receptor 2B)
- Chrm3 (cholinergic receptor, muscarinic 3)
- Hrh4 (histamine receptor H4)
- Slc18a3 (solute carrier family 18 member A3)

Genes annotated directly: involved in, IEA; IBA (6):
- Dlg1 (discs large MAGUK scaffold protein 1)
- Dlg3 (discs large MAGUK scaffold protein 3)
- Dlg4 (discs large MAGUK scaffold protein 4)
- Htr1d (5-hydroxytryptamine receptor 1D)
- Htr4 (5-hydroxytryptamine receptor 4)
- Htr7 (5-hydroxytryptamine receptor 7)

Shown not to apply (1):
- App (amyloid beta precursor protein): involved in, ISO

Complexes and other annotated entities (7):
- Muscle-type nicotinic acetylcholine receptor complex, alpha1-beta1-delta-gamma: involved in, IEA
- Neuronal nicotinic acetylcholine receptor complex, alpha3-alpha6-beta2-beta3: involved in, IEA
- Neuronal nicotinic acetylcholine receptor complex, alpha3-beta4: involved in, IEA
- Neuronal nicotinic acetylcholine receptor complex, alpha7: involved in, IEA
- Neuronal nicotinic acetylcholine receptor complex, alpha7-beta2: involved in, IEA
- Neuronal nicotinic acetylcholine receptor complex, alpha9: involved in, IEA
- Neuronal nicotinic acetylcholine receptor complex, alpha9-alpha10: involved in, IEA

Further genes annotated to more specific terms (228):
Abtb3, Adarb1, Adora1, Adora2a, Adrb1, Adrb2, Als2, Anks1b, Anxa9, Ap3m2, Aph1b, Arid1b, Atp1a3, Atxn1, Bdnf, Begain, Best1, Brsk1, Cacna1f, Cacnb4, Cadps, Cadps2, Camk4, Cbln2, Cd24,
Cdk5, Celf6, Chrdl1, Chrna1, Chrna10, Chrna2, Chrna3, Chrna4, Chrna5, Chrna6, Chrna9, Chrnb1, Chrnb2, Chrnb3, Chrnb4, Chrnd, Chrne, Chrng, Ckap5, Clcn3, Clptm1, Cltb, Cnih2, Cnih3, Comt,
Cplx1, Cplx2, Cplx3, Cplx4, Crh, Crhbp, Cx3cl1, Dcdc2a, Dgki, Dlgap2, Doc2a, Doc2b, Doc2g, Drd2, Drd3, Drd5, Dscam, Dvl1, Eea1, Efr3a, Egr3, Erc1, Erc2, Etv5, Ext1,
Ezh2, Fchsd1, Fchsd2, Fmr1, Gabbr1, Gabbr2, Gabra1, Gabra2, Gabra4, Gabra6, Gabrb1, Gabrb2, Gabrb3, Gabre, Gabrg3, Gabrp, Gabrr1, Gabrr2, Gabrr3, Ghrl, Glra2, Glra3, Glra4, Gpr39, Gprin3,
Gria3, Grid1, Grid2, Grin2c, Grin2d, Grin3a, Grin3b, Hapln4, Hcrt, Insyn1, Insyn2a, Kcnj8, Kcnk2, Kcnq2, Kcnq3, Kif1b, Lin7a, Lin7b, Lin7c, Lrrk2, Lynx1, Lypd1, Mef2c, Mpp2, Mylk2,
Napa, Napb, Nf1, Nlgn2, Nos1ap, Notch1, Npas4, Npff, Nr3c1, Nr4a1, Nsg1, Ntf3, Oprl1, Oprm1, Otof, P2rx1, P2rx4, P2rx5, P2rx6, P2rx7, Pak1, Park7, Pdlim4, Plat, Ppfia3,
Ppp1r9a, Ppp3ca, Ppt1, Prkaca, Prkn, Prrt2, Ptchd1, Pten, Ptprn2, Pvalb, Rab15, Rab3a, Rab3gap1, Rac1, Rac3, Rasd2, Reln, Ric3, Rims1, Rims2, Rims3, Rims4, Rph3a, Rph3al, Sez6,
Shc3, Shisa6, Slc17a6, Slc17a8, Slc1a7, Slc29a1, Slc5a7, Slc6a2, Slc6a3, Slc6a5, Slc6a9, Slitrk3, Snap23, Snap25, Snap29, Snap47, Sptbn2, Ssh1, Stac3, Stx11, Stx1a, Stx1b, Stx2, Stx7, Stxbp1,
Stxbp2, Stxbp3, Syn1, Syn2, Syn3, Synj1, Syt1, Syt11, Syt12, Syt13, Syt2, Syt4, Syt5, Syt7, Syt8, Th, Tmod2, Tpbg, Trim9, Trpv1, Tsc2, Vamp1, Vamp2, Vamp7, Vps54,
Wnt7a, Xbp1, Zzef1

GO term: chemical synaptic transmission
The vesicular release of classical neurotransmitter molecules from a presynapse, across a chemical synapse, the subsequent activation of neurotransmitter receptors at the postsynapse of a target cell (neuron, muscle, or secretory cell) and the effects of this activation on the postsynaptic membrane potential and ionic composition of the postsynaptic cytosol. This process encompasses both spontaneous and evoked release of neurotransmitter and all parts of synaptic vesicle exocytosis. Evoked transmission starts with the arrival of an action potential at the presynapse.
Identifier: GO:0007268
Parent terms: is a anterograde trans-synaptic signaling
Child terms with annotated genes: synaptic transmission, dopaminergic (18); neurotransmitter secretion (96); neuron-neuron synaptic transmission (12); synaptic transmission, cholinergic (24); neuromuscular synaptic transmission (31); synaptic transmission, glutamatergic (54); synaptic transmission, GABAergic (37); synaptic transmission, glycinergic (5); spontaneous synaptic transmission (9); excitatory chemical synaptic transmission (12); inhibitory chemical synaptic transmission (10); synaptic transmission, serotonergic (1); chemical synaptic transmission, postsynaptic (81)
